# endolysosome

Organism: Danio rerio
Source: Gene Ontology annotations
Aspect: cellular component
Evidence codes: IEA electronic annotation; ISS sequence or structural similarity

An transient hybrid organelle formed by fusion of a late endosome with a lysosome, and in which active degradation takes place.

Genes annotated directly (2):
- tpcn1 (two pore segment channel 1): located in, IEA
- rasef2 (RAS and EF-hand domain containing 2): located in, ISS

Identifier: GO:0036019
Parent terms: is a lysosome; is a endosome
